# increased intragenic meiotic recombination

Organism: Schizosaccharomyces pombe
Source: PomBase single-locus phenotype annotations

A cellular process phenotype in which the occurrence of intragenic meiotic recombination is increased. Intragenic meiotic recombination can result in gene conversion events.

Genes whose perturbation gives this phenotype (2):
- arp5 (Ino80 complex actin-like protein Arp5): arp5delta (deletion, reporter gene assay) PMID:30373637
- ade6 (phosphoribosylaminoimidazole carboxylase Ade6): ade6-M26 (partial_amino_acid_deletion, Not assayed or wild type, cell growth assay) PMID:19436749

Identifier: FYPO:0004057
Synonyms: increased meiotic intragenic recombination
Parent terms: is a increased meiotic recombination
